Organism: Homo sapiens
Source: ChEA3 tissue library, ovary
Content: genes co-expressed with the factor in samples of this tissue

Co-expressed genes (300):
ZNF98 ZNF849P RP11-1217F2.22 E2F6P4 ZNF699 ZNF569 ZFP30 VN1R87P RP11-359H18.2 CPLANE1 ZNF730 RP3-405J10.5 POLR3C RP11-317B7.2 RP11-481A20.10 SEPTIN14P12 BTBD10P2 GSX2 CTAGE11P ETF1P1 ZNF209P RP11-18B3.3 HORMAD1 OR7E117P MTND4P13
RPL21P32 HIGD1C DYNLT2 RP3-415N12.1 THAP12P2 RP11-5A11.2 RAB41 RP11-10F11.3 RP11-310H4.6 RP11-484D2.3 RP11-107K17.2 BNIP3P29 SETP5 RPL5P18 RP13-93L13.1 AGGF1P3 AL121657.4 HNRNPA1P73 ZNF736P8Y RP11-2G17.1 RP11-42O15.2 AC005776.1 AC006328.1 AC012005.2 CTA-415G2.2
FAM133CP COX6CP8 NPM1P28 RP11-332O19.2 AC092106.1 RP11-570J4.1 MTND2P40 MTND1P34 SETP11 MTCO3P17 TERF1P1 CTD-2083E4.5 TLK1P1 ZNF354C AC023128.2 PPATP1 FARSBP1 SETP22 RPL12P14 RP11-204E4.4 HNRNPA1P11 RP11-474L11.5 AC138517.6 ZNF85 ZNF137P
IL6STP1 RP11-365D23.4 SEL1L2 HNRNPA1P37 RP11-257I8.1 OR4A14P CBX3P5 RP11-102M11.1 TMX2P1 GPX1P2 AC139103.1 DCAF13P3 RP11-729L2.2 DORIP1 RP11-382H24.2 ZNF542P ETV3L RP11-1217F2.9 KIF5B ZNF528 ZUP1 CYP3A7-CYP3A51P CTAGE16P CCDC30 OTUD3
CNOT6LP1 RPL31P58 HNRNPKP3 CDCA3 HSPA14 CTD-2542C24.14 RP11-365O16.5 RP11-302F12.2 IMMP1LP1 IL33R AC124914.3 ERMN RP11-1074O12.1 HNRNPCP7 RPL17P26 DUTP2 HNRNPA1P36 ZNF44 AC009963.6 AP000866.1 AC126544.4 HNRNPCP8 MPHOSPH8 LSMEM1 ZNF507
RP11-561N12.2 RMI1 NEIL3 RPL31P7 RP6-24A23.6 RP11-478B9.3 CTD-2285G11.1 RPS10P3 RPL21P129 KRABD2 AC105402.2 RP11-420K14.1 CTD-2666L21.1 KRTAP4-1 RP11-744D14.1 AC007326.9 MTA3 VN1R81P RP11-252O18.3 HNRNPA1P13 TBC1D19 RP11-22B10.3 SCG3 RPL12P4 SETP14
RP11-193I22.2 TAS2R19 ZNF285 KIAA1143 CAV2 UBTFL9 RP11-927P21.5 ZNF182 ZKSCAN8P1 RPS3AP46 FANCB RP11-616M17.1 SETP20 NTSR2 TAS2R63P RPS13P2 VSX2 ZNF37A RP11-114G11.3 B3GAT2 IKZF3 HDAC2 SETP3 NF1P12 PDCL3P4
RP11-56B16.2 ZNF582 CASP8AP2 SLC25A52 GMEB1 CDK20 RP11-531F16.3 LGI2 RPL5P17 PFN1P2 HNRNPDP1 AC004019.10 ZNF606 ABCA11P USP46 NOTCH2NLA ZNF723 RPL21P127 ZNF682 ELAC1 ZNF879 RPL17P20 PARD3 SLC25A36P1 CTC-463N11.1
RP11-27I1.4 RPS3AP39 RPS4XP1 HSPA8P11 ICE2 U91328.2 ZNF391 CAV1 VN1R93P RP4-714D9.4 CALM2P4 VN1R84P CTC-457E21.4 SLC16A6P1 GPR171 TYW3 CTC-457E21.5 AC079248.1 CUL4AP1 HNRNPA1P12 USP9YP21 ANKRD12 PAXBP1 SLC9A7 UBE2V1P2
VN1R85P HNRNPA1P43 OR7E33P RP11-9D8.1 TBC1D12 RP11-58A17.2 NDE1 NDUFB9P2 RP11-557F20.2 ZNF92 MSANTD4 RANBP17 CTD-2561J22.3 NKAPP1 RNF144A MTND4LP5 CENPI CCDC14 LRR1 RP11-446E9.1 RHOXF2B RPS15AP10 DPY19L2 BAZ2B USP45
IKZF2 FZD4 HSPA8P18 OCLM LDHBP2 RP11-430L17.1 STX17 SETP21 CCSAP KCNK2 UBE2Q2P6 HSP90B3P N4BP2 HAUS6P1 RP11-673D15.9 HNRNPA3P8 AADAT TMEM178A RP11-328P23.3 PFN2 HMGB3P15 ARF1P2 HNRNPA1P15 RP11-420K14.2 CEP44
WWTR1 OPRD1 NPM1P48 HOXD10 SETSIP RP11-206F17.2 RBM22P3 BRCC3 TOMM20L RP11-815J4.6 RPL9P25 ZNF781 TBC1D31 PPIEL TSNAX-DISC1 RP11-39C10.1 RPL12P17 KRT8P22 MED6 RP11-673D15.8 CSNK2A3 ZNF281 THAP12P3 VN1R88P RAB39A

Transcription factor: ZNF729 (zinc finger protein 729)
